# abnormal skeletal muscle triglyceride level

Organism: Mus musculus
Source: Mouse Genome Informatics, Mammalian Phenotype annotations of single-gene genotypes

any anomaly in the concentration of naturally occurring esters of three fatty acids and glycerol in skeletal muscle tissue

Genes whose perturbation gives this phenotype (2):
- Slc27a1 (solute carrier family 27 (fatty acid transporter), member 1): Slc27a1<tm1Jkk>/Slc27a1<tm1Jkk> PMID:14991074
- Agtr2 (angiotensin II receptor, type 2): Agtr2<tm1Tin>/Y PMID:15793237

Further genes annotated to more specific terms (15):
Bmal1, Cdkal1, Ceacam2, Creb3, Hrh1, Ins2, Itprid2, Ninj2, Plin5, Ppara, Ppp1r3c, Ptpn11, Serpine1, Socs2, Ucp3

Identifier: MP:0031413
Parent terms: is a abnormal skeletal muscle morphology; is a abnormal muscle triglyceride level
Child terms with annotated genes: decreased skeletal muscle triglyceride level (8); increased skeletal muscle triglyceride level (8)
